# NR5A1 (nuclear receptor subfamily 5 group A member 1)

Organism: Homo sapiens
Source: ChEA3 tissue library, fibroblast
Content: genes co-expressed with the factor in samples of this tissue

Co-expressed genes (300):
TBL1YP1, MMD2, KRT8P38, RP11-402P6.9, IFITM5, SSU72P6, ABHD17AP9, MBD3L3, RP11-274M17.1, KRT127P, BTBD6P1, MESTP4, RP13-75G22.1, RP11-265G8.3, RP11-804H8.5, WIZP1, ST13P21, KRT18P47, CHCHD3P1, P2RX2, RPS2P24, RPL7P4, SLC35G3, AC004941.5, SALL1P1,
PRAMEF12, ARHGAP36, RP11-467L19.11, RPL9P5, RP11-356M20.1, RBMXP4, TPT1P3, PPP1R2P6, RP4-682E18.1, RP4-764D2.1, HNRNPCP10, RP11-613G13.1, HMGB1P16, RPL23AP26, MTCO1P31, GHSR, RP11-718B12.1, VDAC2P3, RP11-58A17.2, EXOC5P1, GAPDHP76, RP1-101G11.2, H3C9P, AC025750.5, NRAP,
AC004938.5, RPS15AP24, RPS4XP18, IGBP1P3, LHX3, DMRTA2, ARL6IP1P2, RP11-482L11.1, RPS26P2, SOD1P3, SHISA7, EEF1GP5, CTB-187L3.1, RP4-575N6.2, CELF3, KLHL1, EIF4BP3, ATP5F1BP1, RP11-244N20.7, RPRML, PCDHA1, RP11-544A12.5, UBBP3, RP11-419M24.4, RP11-163G10.2,
CHCHD3P2, WWP1P1, RP11-466F5.9, EIF4A2P1, RPL12P40, MTND5P19, AC004159.1, GABRD, RP11-64K12.1, AP3B2, HMGB1P26, RP11-174O3.1, EEF1GP8, RPL23AP64, RPL7P10, SIX6, HNRNPKP5, HSPA8P4, POMC, TOMM20P4, GS1-542M4.3, RP11-219G10.1, RP11-5A11.1, RP5-837M10.1, RP11-42O15.2,
GSTO3P, DRD2, LRRTM3, GRPEL2P2, RP11-597A11.4, HSPA8P11, GOLGA2P9, PA2G4P2, RP11-416L21.1, QRFPR, RP11-152C15.1, RP11-286N22.8, TRIM43B, CDK5R2, RPL18AP16, RP4-595K12.1, RP11-8J23.1, SUDS3P1, KLHDC8A, CTD-2160D9.1, RP11-389O22.5, CTD-2013N17.1, ALOX5, RP11-160C18.2, CHD5,
UBE2L4, INSM1, RPL12P43, HNRNPA1P66, PNLIPRP3, RAP1AP, MAGEE2, RP11-325O24.2, RP11-215A21.2, CTD-2015B23.2, RP4-791C19.1, CFAP47, RPL7AP73, AC138649.1, ACTG1P21, REM1, CBX1P2, RP11-483K5.2, XPOTP1, SLC31A1P1, RPS8P3, FTH1P16, ATP5PBP6, RP1-232L24.4, IRX4,
DHX9P1, PAICSP7, RPL7P6, TBC1D3B, TNPO1P3, RP13-228J13.6, RP11-69M1.3, KCNH7, SERTAD4BP, WFIKKN2, HSPA8P20, MED28P7, RPL30P4, CTD-2666L21.3, TMEM132E, HID1, OVOL2, RPL7P20, POTEJ, RP5-972B16.2, KRT18P46, ATP5PBP2, WASF4P, ARPC3P5, RP11-603B24.2,
RP11-39C10.1, USP12PX, RPSAP21, SKAP1, GPD1, EEF1DP5, RP11-324J13.1, SLC35E1P1, TUBB8P9, LA16C-3G11.7, LGALS7, CTBP2P6, RP11-277B15.1, RP11-3L10.3, RP11-347C18.1, RTN1, REXO1L3P, TAGLN3, RPL4P3, PLA2G12AP1, GFRA2, RP11-685B14.1, MTRNR2L13, AC093162.5, ST13P10,
RP11-286H14.4, NF1P12, FITM1, RP3-455H14.1, RP11-486E2.1, UBA52P6, MST1R, RP11-77K12.5, NPM1P8, LYPD8, CTD-2161E19.1, AC006026.9, RP11-347H15.2, EEF1A1P33, HSP90AA4P, GLP1R, HNRNPH1P3, PIP5K1B, REEP1, RPL7P26, ATP5F1AP3, TPI1P3, GAL3ST3, CTB-95D12.1, RP11-439L8.2,
ZAP70, FXYD3, LL0XNC01-131B10.2, KLK14, SPTBN4, MAPK4, GPR87, RPL12P18, HNRNPA1P53, IGSF1, APOBEC4, RP11-40H20.5, RPL4P6, NOL4, AGGF1P3, RPS7P1, YTHDF2P1, RNF122, ASPG, WDFY4, SLC25A5P5, ITPRIPL1, ENSAP2, SUPT20HL1, RP11-824M15.3,
RPL4P4, RPL23AP48, CACNA1A, RP11-529F4.1, CTRB2, EEF1A1P8, CD226, AC000089.3, RSKR, LRRC4C, TYROBP, JAKMIP1, RPS4XP16, ADCY9, HNRNPKP4, RPL21P112, RP11-115L11.1, NOG, AC000367.1, RP11-44M6.3, GNRHR, TNFRSF25, PLD5, RP3-417G15.1, CITED1,
ELAVL4, TUBB8, KCNK12, KLHL30, RP11-21G15.1, RPL17P33, MOGAT3, HSP90B2P, BTBD7P1, LRRC24, SHROOM1, ACTG1P19, ASIC4, EEF1A1P29, RPL19P20, MIX23, HNRNPCP4, ZNF280B, HTATSF1P1, RP11-334E6.2, EEF1A1P31, SPATA4, MYL6P1, RP11-1148O4.1, CADPS
